congenital nonspherocytic hemolytic anemia
Saccharomyces cerevisiae S288C, Alliance of Genome Resources disease annotations

Any one of a group of congenital hemolytic anemias in which there is no abnormal hemoglobin or spherocytosis and in which there is a defect of glycolysis in the erythrocyte. Common causes include deficiencies in GLUCOSE-6-PHOSPHATE ISOMERASE; PYRUVATE KINASE; and GLUCOSE-6-PHOSPHATE DEHYDROGENASE.

Identifier: DOID:2861
Synonyms: chronic nonspherocytic hemolytic anemia; CNSHA; congenital nonspherocytic hemolytic anaemia; hereditary nonspherocytic hemolytic anaemia; hereditary nonspherocytic hemolytic anemia; HNSHA
Parent terms: is a congenital hemolytic anemia
Child terms with annotated genes: triosephosphate isomerase deficiency (1); congenital nonspherocytic hemolytic anemia 1 (1); congenital nonspherocytic hemolytic anemia 4 (1); congenital nonspherocytic hemolytic anemia 5 (5); congenital nonspherocytic hemolytic anemia 9 (2); congenital nonspherocytic hemolytic anemia 10 (1); congenital nonspherocytic hemolytic anemia 2 (1); Heinz body anemia (1); congenital nonspherocytic hemolytic anemia 7 (1); congenital nonspherocytic hemolytic anemia 6 (1); favism (1)
Evidence codes: IEA electronic annotation; ISS sequence or structural similarity

Associated genes (8):
- EMI2 (putative glucokinase): implicated via orthology, IEA based on HK1 (Hsa)
- GLK1 (glucokinase): implicated via orthology, IEA based on HK1 (Hsa)
- HXK1 (hexokinase 1): implicated via orthology, IEA based on HK1 (Hsa)
- HXK2 (hexokinase 2): implicated via orthology, IEA based on HK1 (Hsa)
- NGK1 (hexokinase): implicated via orthology, IEA based on HK1 (Hsa)
- PGI1 (glucose-6-phosphate isomerase): implicated via orthology, IEA based on GPI (Hsa), Gpi1 (Mmu)
- PYK2 (pyruvate kinase PYK2): implicated via orthology, IEA based on PKLR (Hsa)
- ZWF1 (glucose-6-phosphate dehydrogenase): implicated, ISS based on G6PD (Hsa) PMID:14757426 | implicated via orthology, IEA based on G6PD (Hsa)

Further genes annotated to more specific terms (6):
- GAT1 (Gat1p)
- GLR1 (glutathione-disulfide reductase GLR1)
- GSH1 (glutamate--cysteine ligase)
- GSH2 (glutathione synthase)
- GZF3 (Gzf3p)
- TPI1 (triose-phosphate isomerase TPI1)
